Phenotype: decreased size of the ventral pancreatic bud
Species: Xenopus laevis
Database: Xenbase phenotype annotations
Description: An abnormal reduction in the size of the ventral pancreatic bud.
Identifier: XPO:0128125
Synonyms: abnormally small ventral pancreatic bud

Genes whose perturbation gives this phenotype (2):
- sfrp5.S (secreted frizzled-related protein 5 S homeolog): morpholino injection PMID:18981481
- sfrp5.L (secreted frizzled-related protein 5 L homeolog): morpholino injection PMID:18981481
